HSC3_UPPER_AERODIGESTIVE_TRACT
Homo sapiens, Harmonizome dataset CCLE Cell Line Proteomics

Oral Cavity Squamous Cell Carcinoma cell line (Cancer Cell Line Encyclopedia)

Link: https://depmap.org/portal/cell_line/HSC3_UPPER_AERODIGESTIVE_TRACT
Set type: cell line
Association: gene-cell line associations by differential expression of genes across cell lines
Measurement: protein expression by mass spectrometry

Genes (339):
TLK1 MAP4K4 RNF135 SUPT7L RRBP1 KDM2B MYCBP PRDM15 ADNP2 LDB1 SINHCAF BSPRY AEBP2 XRCC4 DCP2 CHD6 MTRFR MTR CDCA7L NEDD4 CNKSR2 ZNF503 CYBA FYN PITPNA
AKR7A3 NBEAL1 VPS33B CCDC88A GBP4 ASXL2 CHKB CA9 ZNF24 METTL8 DBNL HMBS PRRC2C CIP2A EXD2 ESYT2 BLMH ACLY AZGP1 ASAP1 IGFN1 TIGAR BLTP3B PREPL PHACTR4
SYP LMTK2 MRPL35 PDLIM3 SMARCA1 MIA2 AKR7A2 EPHX2 AP2B1 ESRRA DVL2 IGBP1 CAMSAP1 THOC5 BIRC5 CYB561 PRPF38A GPCPD1 CTDSP1 CDC34 RACK1 HCFC1 NUDT1 TUBB2B HUWE1
CZIB DIP2B NDEL1 EVC2 FOXP1 POLR1D TMCC1 CSTB ANKS1A KRT10 LUC7L2 BSCL2 TMOD2 CTNND1 APOA1 SMURF1 NUDT14 SLU7 RIDA RNASET2 PPP1R13B ZC3HAV1L NDUFV3 TM2D3 ZER1
PDE1C PLK1 OTULIN SNX18 EPHX4 C14orf119 PUF60 SETD7 HLCS NAXD TSKU WDR55 GATM ZC3H7B GMPR AJUBA CNPY4 PRKACB GEMIN2 BAZ2B DIPK1A SSU72 CHCHD4 APPL1 MYO9B
HSDL2 CIC PIGH EIF1AD DMAC2 POTEF FAF2 GRAMD1A RAB10 TRAF4 CHAF1A UPF1 ZC3H14 TRIO ENPP4 BAZ1A C1RL STRN4 GORASP1 TSC22D4 TRIB3 TUFM ACAD8 SH3KBP1 ALDH1A2
NOP58 TNFRSF21 UBE2Q1 LSM14A HDLBP MIER3 RABEPK CENATAC NBEA ZNF655 GARRE1 NUP155 CCNY CIAO2A HAGHL APEH CCDC106 DNPH1 TRIR MAP2K3 CALM2 ANTKMT ITM2C DLG1 UCHL1
TTC14 AKAP5 ZNF185 CDC42EP3 ELAPOR1 CDH4 PET100 CENPV POGLUT3 VPS51 ACADVL ARL15 SLC25A24 OXA1L PIBF1 BNIP3L MPDU1 DDX27 HNRNPC SIX5 TRUB1 NEDD1 PATL1 SDCBP2 SLC19A1
PTPA TFAP4 PPP1R8 EEF1G CCDC167 TIMM23 SNX15 DARS1 MIOS WBP4 DDX18 PPP3CC CRACD SEPTIN2 BCAR3 BCL11B DNTTIP2 PCK2 RAB23 NCOA6 MTRF1L GPD1L PPP1R35 PKM NOP14
EVI2B PRPF40A ORMDL2 TUBB2A AMBRA1 MYO1G SYNRG ATPAF2 MAGI1 TAF3 IFRD2 TP53BP1 THOP1 TSPAN13 PTTG1IP KLF12 CYB5R4 HLA-C GULP1 DNAJC3 FSAF1 ZNF106 SPAG9 RBMS1 XRN1
PALM2AKAP2 EEF2 HSPA1A PSMD2 MTDH TMEM186 SARS2 UBTF SYNC PRKRIP1 ARFIP1 PRSS23 MRM3 CDC23 RPSA IMPA2 PLG TMT1A UBE2T VPS37A BMPR2 COL6A2 KANSL2 MATR3 CCDC117
SPEN BCAT1 CKAP2 DDA1 TTC21B PHF20L1 ARGLU1 PRC1 H2AX GSR MGMT TAF4 RPS6KC1 TYK2 EIF4E LPP GOLGB1 TUBB1 RUNX2 ALDH7A1 JAGN1 PRCC DIP2C BORCS7 LYST
CDH17 PLXNA3 HTRA1 TAF9B NUP93 GAPVD1 KCTD10 E2F6 ARHGAP45 ISCU TMUB1 UFC1 ARG2 PLD3 NXT2 PHF12 MIS18BP1 TIMM17B YBX2 FARSA PDIA3 HCRTR1 NACA ANKRD11 LIG1
AP3M1 POLB TCF3 CORO7 DDX19A PEX26 MTMR2 ALDH3B1 HJURP FBP1 PSMB7 ZC3H7A DHX36 DSCC1
